Organism: Mus musculus
Source: Gene Ontology annotations
Aspect: cellular component
Evidence codes: IBA biological aspect of ancestor; IDA direct assay; IEA electronic annotation; ISA sequence alignment; ISO sequence orthology; ISS sequence or structural similarity

Genes annotated directly (9):
- Ormdl3 (ORM1-like 3 (S. cerevisiae)): part of, ISS; IBA; IEA; ISO; 1 more
- Sptssb: part of, IDA PMID:26438849; ISS; IBA; IEA; 1 more
- Sptlc1: part of, ISS; IEA; ISO; ISO PMID:25691431; 1 more
- Gm6993 (predicted gene 6993): part of, IBA; ISO
- Sptlc3: part of, ISO; IBA; IEA
- Sptssa: part of, ISS; IBA; IEA; ISO
- Sptlc2: part of, IBA; IEA; ISO; ISA PMID:9405408
- Ormdl1 (ORM1-like 1 (S. cerevisiae)): part of, IBA
- Ormdl2 (ORM1-like 2 (S. cerevisiae)): part of, IBA

GO term: serine palmitoyltransferase complex
A protein complex that catalyses the condensation of L-serine with palmitoyl-CoA to form 3-ketosphinganine, the sphingoid base which is the starting point for all sphingolipids. In bacteria the enzyme is a cytoplasmic homodimer, whereas in eukaryotes the enzyme is a multiprotein complex localised to the endoplasmic reticulum. The eukaryotic complex consists of catalytic components (SPTLC1, SPTLC2 and SPTLC3 in humans; LCB1 and LCB2 in S. cerevisiae) and regulatory components, which include activators (SPTSSA/SPTSSB in humans, TSC3 in S. cerevisiae) and negative regulators (ORMDL1/ORMDL2/ORMDL3 in humans, ORM1/2 in S. cerevisiae ).
Identifier: GO:0017059
Parent terms: is a palmitoyltransferase complex
